# FOSL2 (FOS like 2, AP-1 transcription factor subunit)

Organism: Homo sapiens
Source: ChEA3 tissue library, urinary
Content: genes co-expressed with the factor in samples of this tissue

Co-expressed genes (300):
MOB3C, SNX33, ARHGAP27, OSBPL2, STAT6, BCL6, PIK3C2B, KLF3, EHBP1L1, TRAK1, EVPL, NHSL3, KLF5, MROH1, EHF, DENND2D, SRC, ATP8B1, SLC8B1, FOXQ1, NBEAL2, PLEKHM1, PTK6, TMEM165, ZNF217,
QSOX1, ETV6, NCOA3, SPIDR, ACOX3, TNK1, FXYD3, MFSD6, ARFGEF2, TMEM184A, TCIRG1, NPAS2, EDEM1, TNFAIP2, RNF149, CNKSR1, RALGAPB, FAM110C, MAST4, AHR, PIGG, CYP4F12, SERINC5, AC093162.5, BICDL2,
GBP2, CDC42BPG, IKZF2, ESRP2, GMIP, GRHL2, BLCAP, TMEM87B, RALGAPA2, TMEM63A, SSH3, CD46, CBLC, SACK1H, DTX4, MAPK13, KRT19, LRATD1, CEMIP2, ARHGAP32, MAP3K5, SGPL1, PLXNB3, PTPRM, ABHD2,
TMBIM1, TSPAN14, TRPM4, ELF1, IL4R, ELF3, PLEKHA7, RAPGEFL1, TMC6, FOXA1, PPARG, CNOT12, NFE2L2, FER1L4, HS3ST1, CDH1, MYD88, NECTIN4, INAVA, ELK4, FCHSD1, ETV3, CTNND1, GRHL3, SEMA4B,
C1orf116, TMEM154, CDC50B, DGKA, LDAF1, MICALL2, POF1B, TRIM38, ZC3H12A, SIDT1, IRS1, ERBB3, F11R, NT5C2, RAB15, EPN3, SLC9A1, SDC1, SMAD3, AHNAK, TACSTD2, STK38, PLEKHG6, ESRP1, TANC2,
B3GNT3, PIK3IP1, NIPAL2, LAMA5, TET3, TRERF1, MPZL2, IRF6, MYOF, TBX3, RP13-104F24.1, DAPP1, TNFRSF21, JMJD7-PLA2G4B, PTPN6, TBC1D8, MAN2B2, FYCO1, DUOXA1, HAS3, JUP, KHNYN, SEMA5A, KCNN4, ITPRIPL2,
STYK1, TP63, PLEKHN1, TP53INP1, RARG, ZBTB7B, SMIM22, MAP3K8, ARHGAP23, ARFGEF1, GATA3, USP31, SLC38A2, B4GALT4, RP11-488L18.4, CARD11, OVOL1, PROM2, MYH14, REL, MYO9B, SAMD12, VSIG10, FAM174B, EVPLL,
SYTL1, ITSN2, ELF4, ADAD1P2, VPS13D, ZBTB7C, RP11-17E4.1, IRF2, EFCAB14, CCDC9B, THRB, APOL2, PLCD1, AP1G2, PARP4, DTX2P1, LYPD6B, TMCO4, NIPAL4, ARFGEF3, ZNFX1, DUX4L50, FRYL, TNK2, SLC9A8,
TMEM127, ZMYND8, SPRED2, SH3TC2, MKNK1, PSD4, SERINC3, DDR1, RUNX1, CAPN1, TOM1L2, ABCC3, FLNB, TRAPPC9, RP13-104F24.3, DUOX1, SERINC2, SPINT1, NAGK, NECTIN1, TUFT1, ST3GAL1, ANO9, SDR42E1, IQANK1,
ARAP2, KRT87P, ACER2, DTX2, PPP1R13L, RBBP8NL, ANKMY1, ACOX1, STK24, ZNF440, BRAF, ST3GAL4, BHLHE41, DHRS2, SH3BP2, CROT, RAPH1, RASSF5, ZNF436, ADGRF4, S100P, ADAM10, CRYBG1, MYCL, LIMK2,
TET2, UBE3B, LRRC1, VSIG2, NIPAL1, GCLC, RP11-19N8.2, FHIP1A, TAPBP, PLB1, RNF128, ACSM6, PLA2G2F, PCED1CP, NADSYN1, ARHGEF5, SLFN5, RAI1, CCSER1, IL20RA, RREB1, RP11-544M22.13, TEP1, MR1, PLEC,
APOL1, RAB25, CASZ1, ST3GAL5, VMP1, TMEM51, MLLT6, FNDC3B, CDC42EP3P1, N4BP1, DEF6, KDM2A, ADGB, ADGRF1, CUL9, AAK1, SLC25A39P1, RP11-61L23.2, MAOA, PTK2, ZNF737, ZNF600, CYBC1, SEMA3F, HPGD
